GO term: establishment or maintenance of monopolar cell polarity
Species: Gallus gallus
Database: Gene Ontology annotations
Description: Any cellular process that results in the specification, formation or maintenance of monopolar intracellular organization or cell growth patterns. Monopolar cell organization is directional organization along an axis.
Identifier: GO:0061339
Parent terms: is a establishment or maintenance of cell polarity
Child terms with annotated genes: establishment of monopolar cell polarity (7)
Aspect: biological process
Evidence codes: IEA electronic annotation

Genes annotated directly (1):
- RLTPR (RGD motif, leucine rich repeats, tropomodulin domain and proline-rich containing): involved in, IEA

Further genes annotated to more specific terms (7):
- CDC42 (cell division cycle 42)
- MSN (moesin)
- MYO9A (myosin IXA)
- OPHN1 (oligophrenin 1)
- SCRIB (scribble planar cell polarity protein)
- SH3BP1 (SH3 domain binding protein 1)
- SLC9A3R1 (SLC9A3 regulator 1)
